Organism: Xenopus laevis
Source: Gene Ontology annotations
Aspect: biological process
Evidence codes: IEA electronic annotation

Genes annotated directly: acts upstream of or within, IEA (11):
aars2.L aarsd1.L ears2.L ears2.S eprs1.L eprs1.S fars2.L farsa.L farsa.S qars1.L tars1.L

Further genes annotated to more specific terms (42):
- cars1.S (cysteinyl-tRNA synthetase 1 S homeolog)
- cars2.L (cysteinyl-tRNA synthetase 2, mitochondrial L homeolog)
- dalrd3.L (DALR anticodon binding domain containing 3 L homeolog)
- dars1.L (aspartyl-tRNA synthetase 1 L homeolog)
- dars1.S (aspartyl-tRNA synthetase 1 S homeolog)
- dars2.L (aspartyl-tRNA synthetase 2, mitochondrial L homeolog)
- farsb.L (phenylalanyl-tRNA synthetase subunit beta L homeolog)
- gars1.L (glycyl-tRNA synthetase 1 L homeolog)
- gars1.S (glycyl-tRNA synthetase 1 S homeolog)
- gatb.L (glutamyl-tRNA(Gln) amidotransferase, subunit B L homeolog)
- gatc.L (glutamyl-tRNA(Gln) amidotransferase, subunit C L homeolog)
- hars1.L (histidyl-tRNA synthetase 1 L homeolog)
- hars2.L (histidyl-tRNA synthetase 2 L homeolog)
- iars1.L (isoleucyl-tRNA synthetase 1 L homeolog)
- iars1.S (isoleucyl-tRNA synthetase 1 S homeolog)
- iars2.L (isoleucyl-tRNA synthetase 2, mitochondrial L homeolog)
- kars1.L (lysyl-tRNA synthetase 1 L homeolog)
- kars1.S (lysyl-tRNA synthetase 1 S homeolog)
- lars1.L (leucyl-tRNA synthetase 1 L homeolog)
- lars2.L (leucyl-tRNA synthetase 2 L homeolog)
- lrrc47.L (leucine rich repeat containing 47 L homeolog)
- mars1.L (methionyl-tRNA synthetase 1 L homeolog)
- mars1.S (methionyl-tRNA synthetase 1 S homeolog)
- mars2.L (methionyl-tRNA synthetase 2, mitochondrial L homeolog)
- nars1.L (asparaginyl-tRNA synthetase 1 L homeolog)
- nars1.S (asparaginyl-tRNA synthetase 1 S homeolog)
- nars2.S (asparaginyl-tRNA synthetase 2, mitochondrial S homeolog)
- pars2.L (prolyl-tRNA synthetase 2, mitochondrial L homeolog)
- qrsl1.L (QRSL1, glutaminyl-tRNA amidotransferase subunit A L homeolog)
- rars1.S (arginyl-tRNA synthetase 1 S homeolog)
- rars2.S (arginyl-tRNA synthetase 2, mitochondrial S homeolog)
- sars1.L (seryl-tRNA synthetase 1 L homeolog)
- sars1.S (seryl-tRNA synthetase 1 S homeolog)
- sars2.L (seryl-tRNA synthetase 2, mitochondrial L homeolog)
- vars1.S (valyl-tRNA synthetase 1 S homeolog)
- vars2.L (valyl-tRNA synthetase 2, mitochondrial L homeolog)
- wars1.L (tryptophanyl-tRNA synthetase 1 L homeolog)
- wars1.S (tryptophanyl-tRNA synthetase 1 S homeolog)
- wars2.L
- wars2.S
- yars1.L (tyrosyl-tRNA synthetase 1 L homeolog)
- yars1.S (tyrosyl-tRNA synthetase 1 S homeolog)

GO term: tRNA aminoacylation
The chemical reactions and pathways by which the various amino acids become bonded to their corresponding tRNAs. The most common route for synthesis of aminoacyl tRNA is by the formation of an ester bond between the 3'-hydroxyl group of the most 3' adenosine of the tRNA and the alpha carboxylic acid group of an amino acid, usually catalyzed by the cognate aminoacyl-tRNA ligase. A given aminoacyl-tRNA ligase aminoacylates all species of an isoaccepting group of tRNA molecules.
Identifier: GO:0043039
Synonyms: aminoacyl-tRNA biosynthesis; aminoacyl-tRNA biosynthetic process; tRNA charging
Parent terms: is a tRNA metabolic process; is a amino acid activation
Child terms with annotated genes: tRNA aminoacylation for protein translation (50); glutaminyl-tRNAGln biosynthesis via transamidation (3)
